Gene list: Post NMDA receptor activation events
Species: Homo sapiens
Database: Harmonizome dataset Reactome Pathways 2014
Link: http://www.reactome.org/PathwayBrowser/#/R-HSA-438064
Set type: pathway

Genes (35):
- ACTN2 (actinin alpha 2)
- ADCY1 (adenylate cyclase 1)
- ADCY3 (adenylate cyclase 3)
- ADCY8 (adenylate cyclase 8)
- AKAP9 (A-kinase anchoring protein 9)
- BRAF (B-Raf proto-oncogene, serine/threonine kinase)
- CALM1 (calmodulin 1)
- CAMK2A (calcium/calmodulin dependent protein kinase II alpha)
- CAMK2B (calcium/calmodulin dependent protein kinase II beta)
- CAMK2D (calcium/calmodulin dependent protein kinase II delta)
- CAMK2G (calcium/calmodulin dependent protein kinase II gamma)
- CAMK4 (calcium/calmodulin dependent protein kinase IV)
- CAMKK1 (calcium/calmodulin dependent protein kinase kinase 1)
- CREB1 (cAMP responsive element binding protein 1)
- DLG4 (discs large MAGUK scaffold protein 4)
- GRIN1 (glutamate ionotropic receptor NMDA type subunit 1)
- GRIN2A (glutamate ionotropic receptor NMDA type subunit 2A)
- GRIN2B (glutamate ionotropic receptor NMDA type subunit 2B)
- GRIN2C (glutamate ionotropic receptor NMDA type subunit 2C)
- GRIN2D (glutamate ionotropic receptor NMDA type subunit 2D)
- HRAS (HRas proto-oncogene, GTPase)
- MAPK1 (mitogen-activated protein kinase 1)
- NEFL (neurofilament light chain)
- PDPK1 (3-phosphoinositide dependent protein kinase 1)
- PRKACA (protein kinase cAMP-activated catalytic subunit alpha)
- PRKACB (protein kinase cAMP-activated catalytic subunit beta)
- PRKACG (protein kinase cAMP-activated catalytic subunit gamma)
- RAF1 (Raf-1 proto-oncogene, serine/threonine kinase)
- RASGRF1 (Ras protein specific guanine nucleotide releasing factor 1)
- RASGRF2 (Ras protein specific guanine nucleotide releasing factor 2)
- RPS6KA1 (ribosomal protein S6 kinase A1)
- RPS6KA2 (ribosomal protein S6 kinase A2)
- RPS6KA3 (ribosomal protein S6 kinase A3)
- RPS6KA6 (ribosomal protein S6 kinase A6)
- RRAS (RAS related)
